Organism: Homo sapiens
Source: Harmonizome dataset HMDB Metabolites of Enzymes
Set type: metabolite
Association: protein-metabolite associations by manual literature curation
Measurement: association by literature curation

Genes (34):
LPL, MGLL, MOGAT2, CES1, MTTP, LIPG, LIPA, APOA4, CPT1A, SLC27A1, PNPLA3, PNPLA4, PLB1, DGAT2, PNLIPRP1, MOGAT1, CETP, CPT1B, DGAT1, CEL, P4HB, CPT2, APOE, APOA1, LIPE,
APOA5, CD36, LIPF, MOGAT3, PNLIP, PNLIPRP2, APOB, APOC3, LIPC

Gene set: TG(16:1(9Z)/18:4(6Z,9Z,12Z,15Z)/20:4(5Z,8Z,11Z,14Z))
Link: http://www.hmdb.ca/metabolites/HMDB48952
